microRNA set: Acute Respiratory Distress Syndrome
Species: Homo sapiens
Database: miEAA, HMDD precursor

microRNAs (5):
hsa-mir-17 hsa-mir-18a hsa-mir-424 hsa-mir-181a-2 hsa-mir-494
